# intracellular protein transmembrane transport (GO:0065002)

Organism: Caenorhabditis elegans
Source: WormEnrichr library GO Biological Process GeneRIF
Set type: genes linked to the term through PubMed papers that mention both

Genes (85):
aak-2, ajm-1, arl-8, atf-7, atg-9, atn-1, cccp-1, ced-7, ceh-23, cep-1, che-10, cla-1, clk-1, crim-1, daf-16, dapk-1, dhc-1, dlk-1, dnc-1, eff-1, erg-28, exc-9, fpn-1.1, gop-1, grdn-1,
haf-4, haf-9, hcp-4, hizr-1, hlh-30, hsf-1, hsp-1, hsp-90, ist-1, klp-11, let-7, lin-2, lrk-1, madd-3, mapk-15, max-1, mev-1, mir-51, miro-1, mtcu-1, mtcu-2, mttu-1, myrf-1, myrf-2, npp-20,
par-1, par-2, phb-1, pmk-3, ptrn-1, rab-10, rab-11.1, rab-28, rei-1, sar-1, sec-22, sek-3, selt-1.1, selt-1.2, sep-1, sid-5, slo-1, sma-10, sma-6, sod-1, sorf-1, sorf-2, tba-6, tom-1, trx-1,
unc-104, unc-108, unc-13, unc-18, unc-23, unc-82, vab-10, vps-22, vps-25, vps-36
